ribosomal small subunit binding
Pseudomonas aeruginosa PAO1, Gene Ontology annotations

Binding to a small ribosomal subunit.

Identifier: GO:0043024
Parent terms: is a ribosome binding
Aspect: molecular function
Evidence codes: IBA biological aspect of ancestor

Genes annotated directly (3):
- era (GTPase Era): enables, IBA
- PA4840 (translation initiation factor Sui1): enables, IBA
- rbfA (ribosome-binding factor A): enables, IBA
